RBM39 (Homo sapiens): relations recorded in MSigDB transcription factor motif sets

RBM39 has its expression controlled by CEBPA; CEBPB; CEBPD; CRX; CUX1; ESRRA; FOXA1; FOXC1; FOXD1; FOXJ1; FOXJ2; FOXO1; FOXO4; GATA3; IL10; IRF1; IRF8; JUN; LEF1; MAZ; MECOM; MEIS1; MYB; NFE2L1; NFE2L2.
RBM39 has its expression controlled by NKX2-1; PAX8; POU1F1; RREB1; RXRB; SOX9; STAT1; STAT2; STAT5A; TCF4; TGIF1; XBP1; YY1; ZEB1; ZIC3.